Compounds and their targets, Probes & Drugs
Organism: Homo sapiens

PD188676: OXA-10 (biochemical pActivity 4.02)
PD193346: OXA-10 (inhibitor; covalent)
PD194089: OXA-10 (inhibitor; covalent); AMPC (inhibitor; covalent)
PD193456: OXA-48 (inhibitor; covalent); BLAUOE-1 (inhibitor; covalent); MRCB (inhibitor; covalent)
PD193492: OXA-48 (inhibitor; covalent); OXA-23 (inhibitor; covalent)
PD049719: OXER1 (agonist; biochemical pActivity 6.5)
PD045667: OXER1 (agonist; biochemical pActivity 7.0); TRPV1 (agonist; biochemical pActivity 5.0)
PD047594: OXER1 (agonist; biochemical pActivity 7.7)
PD047286: OXER1 (agonist; biochemical pActivity 8.0)
PD049233: OXER1 (agonist; biochemical pActivity 8.0)
Gue 1654: OXER1 (allosteric modulator; biochemical pActivity 6.0)
SY048: OXER1 (antagonist; biochemical pActivity 10.7)
PD049715: OXER1 (antagonist; biochemical pActivity 6.3)
PD046220: OXER1 (antagonist; biochemical pActivity 6.4)
Eicosapentaenoic Acid: OXER1 (biochemical pActivity 5.22)
DIHOMO-GAMMA-LINOLENIC ACID: OXER1 (biochemical pActivity 5.43)
[Thr4,Gly7]OT: OXTR (agonist; biochemical pActivity 8.3); AVPR1A (agonist; biochemical pActivity 6.65)
[35S]-non-peptide OT antagonist: OXTR (antagonist; biochemical pActivity 10.38)
L-366,509: OXTR (antagonist; biochemical pActivity 6.6)
L-366,682: OXTR (antagonist; biochemical pActivity 8.4)
L-372662: OXTR (antagonist; biochemical pActivity 8.4); AVPR1A (biochemical pActivity 5.5); AVPR2 (biochemical pActivity 4.55)
L-366,948: OXTR (antagonist; biochemical pActivity 8.6)
NOLASIBAN: OXTR (antagonist; cellular pActivity 7.02; drug target); AVPR1A (cellular pActivity 6.48)
BARUSIBAN: OXTR (antagonist; drug target)
PENICILLIDE: OXTR (biochemical pActivity 4.17)
[L-Tic7]OT: OXTR (biochemical pActivity 5.6; cellular pActivity 6.89)
WAY 141608: OXTR (biochemical pActivity 5.9); AVPR1A (cellular pActivity 5.22); AVPR2 (cellular pActivity 7.54)
PD178688: OXTR (biochemical pActivity 6.45; cellular pActivity 5.11)
[Mpa1, D-Tic2, Aib7]OT: OXTR (biochemical pActivity 6.91; cellular pActivity 5.07)
[D-Tic7]OT: OXTR (biochemical pActivity 7.0; cellular pActivity 6.14)
[Mpa1, L-Tic7]OT: OXTR (biochemical pActivity 7.45; cellular pActivity 6.99)
[Mpa1, D-Tyr(Et)2, Aib7]OT: OXTR (biochemical pActivity 7.75; cellular pActivity 6.31)
[Mpa1, D-Tyr(Et)2, Aib7, D-Tic9]OT: OXTR (biochemical pActivity 7.87; cellular pActivity 7.26)
[Mpa1, D-Tyr(Et)2, L-Tic7]OT: OXTR (biochemical pActivity 7.8; cellular pActivity 6.75)
[Mpa1, D-Tyr(Et)2, Gly(But)7]OT: OXTR (biochemical pActivity 7.93; cellular pActivity 6.0)
[Mpa1, D-Tyr(Et)2, Pip7]OT: OXTR (biochemical pActivity 7.9; cellular pActivity 7.4)
L-366,682: OXTR (biochemical pActivity 8.03); AVPR2 (biochemical pActivity 5.62)
[Mpa1, D-Tyr(Et)2, D-Tic7, D-Tic9]OT: OXTR (biochemical pActivity 8.07; cellular pActivity 7.6)
[Mpa1, D-Tic7]OT: OXTR (biochemical pActivity 8.0; cellular pActivity 6.42)
[Mpa1, D-Tyr(Et)2, D-Tic7]OT: OXTR (biochemical pActivity 8.2; cellular pActivity 7.29)
